Gene list: ctbp2
Species: Homo sapiens
Database: Harmonizome dataset GeneRIF Biological Term Annotations
Description: C-terminal binding protein 2. This gene produces alternative transcripts encoding two distinct proteins. One protein is a transcriptional repressor, while the other isoform is a major component of specialized synapses known as synaptic ribbons. Both proteins contain a NAD+ binding domain similar to NAD+-dependent 2-hydroxyacid dehydrogenases. A portion of the 3' untranslated region was used to map this gene to chromosome 21q21.3; however, it was noted that similar loci elsewhere in the genome are likely. Blast analysis shows that this gene is present on chromosome 10. Several transcript variants encoding two different isoforms have been found for this gene. [provided by RefSeq, Feb 2014] (NCBI Entrez Gene Database, 1488)
Set type: biological term
Association: gene-biological term associations from literature-supported statements describing functions of genes
Measurement: association by literature curation

Genes (17):
ACIN1, APC, CCNA1, CDK7, CDKN2A, CTBP1, CTBP2, E2F1, E2F7, HDAC2, HDAC9, MIR101-1, NGF, RARA, RXRA, STUB1, ZEB1
